HECW2 (Homo sapiens): relations recorded in curated interaction databases

HECW2 interacts with ABO (BioGRID) [PMID 24163370]; ACSL4 (BioGRID) [PMID 24163370]; ACTL6A (BioGRID) [PMID 24163370]; ACTR5 (BioGRID) [PMID 24163370]; AFF4 (BioGRID) [PMID 24163370]; AHCY (BioGRID) [PMID 24163370]; ALDOC (BioGRID) [PMID 24163370]; ALKBH5 (BioGRID) [PMID 24163370]; AMOT (BioGRID) [PMID 27498087]; AMOTL1 (BioGRID) [PMID 24163370, 27498087]; AMOTL2 (BioGRID) [PMID 27498087]; ANAPC1 (BioGRID) [PMID 24163370]; ANAPC4 (BioGRID) [PMID 24163370]; ANAPC5 (BioGRID) [PMID 24163370]; ANGEL2 (BioGRID) [PMID 24163370]; ANKRD65 (BioGRID) [PMID 24163370]; ANXA1 (BioGRID) [PMID 24163370]; APRT (BioGRID) [PMID 22939629]; ARF4 (BioGRID) [PMID 24163370]; ARRDC1 (IntAct/BioGRID) [PMID 26186194, 28514442, 33961781]; ARRDC3 (IntAct/BioGRID) [PMID 28514442, 33961781]; ASCC3 (BioGRID) [PMID 24163370]; ASTE1 (BioGRID) [PMID 24163370]; ASXL2 (BioGRID) [PMID 24163370]; AVL9 (BioGRID) [PMID 24163370].
HECW2 interacts with BAIAP2 (BioGRID) [PMID 24163370]; BAIAP2L1 (BioGRID) [PMID 24163370]; CABIN1 (BioGRID) [PMID 24163370]; CACTIN (BioGRID) [PMID 24163370]; CALM1 (BioGRID) [PMID 24163370]; CALM2 (BioGRID) [PMID 24163370]; CALM3 (BioGRID) [PMID 24163370]; CALML3 (BioGRID) [PMID 24163370]; CAPZB (BioGRID) [PMID 24163370]; CARD14 (BioGRID) [PMID 24163370]; CBX1 (BioGRID) [PMID 30208514]; CBX3 (BioGRID) [PMID 24163370, 30208514]; CBX4 (BioGRID) [PMID 24163370]; CBX5 (BioGRID) [PMID 30208514]; CCNA1 (BioGRID) [PMID 24163370]; CCNK (BioGRID) [PMID 24163370]; CDC16 (BioGRID) [PMID 24163370]; CDC20 (BioGRID) [PMID 24163370]; CDC23 (BioGRID) [PMID 24163370]; CDC27 (BioGRID) [PMID 24163370]; CDT1 (BioGRID) [PMID 24163370]; CDYL (BioGRID) [PMID 24163370]; CENPF (BioGRID) [PMID 24163370]; CEP55 (BioGRID) [PMID 24163370]; CFL1 (BioGRID) [PMID 24163370].
HECW2 interacts with CHAMP1 (BioGRID) [PMID 24163370]; CHEK1 (BioGRID) [PMID 24163370]; CHTOP (BioGRID) [PMID 24163370]; CIT (BioGRID) [PMID 24163370]; CKMT1A (BioGRID) [PMID 24163370]; CKMT1B (BioGRID) [PMID 24163370]; CNOT10 (BioGRID) [PMID 24163370]; CPSF2 (BioGRID) [PMID 24163370]; CRTC2 (BioGRID) [PMID 24163370]; CSNK2A1 (BioGRID) [PMID 24163370]; CSTF3 (BioGRID) [PMID 24163370]; CTNNBL1 (BioGRID) [PMID 24163370]; CTR9 (BioGRID) [PMID 24163370]; CUEDC1 (BioGRID) [PMID 33961781]; CYCS (BioGRID) [PMID 24163370]; CYFIP1 (BioGRID) [PMID 24163370]; DCUN1D5 (BioGRID) [PMID 24163370]; DDT (BioGRID) [PMID 24163370]; DDX24 (BioGRID) [PMID 24163370]; DGCR2 (BioGRID) [PMID 33961781]; DHRS7B (BioGRID) [PMID 24163370]; DHX36 (BioGRID) [PMID 24163370]; DIDO1 (BioGRID) [PMID 24163370]; DMAP1 (BioGRID) [PMID 24163370]; DNAJA2 (BioGRID) [PMID 24163370].
HECW2 interacts with DNAJC8 (BioGRID) [PMID 24163370]; DRG1 (BioGRID) [PMID 24163370]; DUS3L (BioGRID) [PMID 24163370]; DYSF (BioGRID) [PMID 24163370]; ECM1 (BioGRID) [PMID 24163370]; EEF1D (BioGRID) [PMID 24163370]; EGFLAM (BioGRID) [PMID 24163370]; EGFR (BioGRID) [PMID 28065597]; EIF2AK2 (BioGRID) [PMID 24163370]; EIF3H (BioGRID) [PMID 24163370]; EIF3I (BioGRID) [PMID 24163370]; EIF3J (BioGRID) [PMID 24163370]; ELAVL1 (BioGRID) [PMID 24163370]; ELOA2 (BioGRID) [PMID 24163370]; EMG1 (BioGRID) [PMID 24163370]; ENAH (BioGRID) [PMID 24163370]; ENTREP1 (IntAct/BioGRID) [PMID 26186194, 28514442, 33961781, 34927784]; ENTREP3 (IntAct/BioGRID) [PMID 26186194, 28514442, 33961781]; EP400 (BioGRID) [PMID 24163370]; ERCC6 (BioGRID) [PMID 24163370]; ERV3-1 (BioGRID) [PMID 24163370]; ESCO1 (BioGRID) [PMID 24163370]; ETF1 (BioGRID) [PMID 24163370]; EXOSC7 (BioGRID) [PMID 24163370]; FAM120A (BioGRID) [PMID 24163370].
HECW2 interacts with FAM120B (BioGRID) [PMID 24163370]; FAM133B (BioGRID) [PMID 24163370]; FBXL15 (IntAct/BioGRID) [PMID 21572392]; FOXK2 (BioGRID) [PMID 24163370]; FRG1 (BioGRID) [PMID 24163370]; FSBP (BioGRID) [PMID 24163370]; FZR1 (BioGRID) [PMID 24163370]; GATAD1 (BioGRID) [PMID 24163370]; GGCT (BioGRID) [PMID 24163370]; GIPC1 (BioGRID) [PMID 24163370]; GLCCI1 (BioGRID) [PMID 24163370]; GMPPA (BioGRID) [PMID 24163370]; GPALPP1 (BioGRID) [PMID 24163370]; GRB10 (BioGRID) [PMID 24163370]; GRN (BioGRID) [PMID 24163370]; GSK3B (BioGRID) [PMID 24163370]; GTF2F2 (BioGRID) [PMID 24163370]; HACD3 (BioGRID) [PMID 24163370]; HECW1 (BioGRID) [PMID 24163370]; HERC5 (BioGRID) [PMID 35671810]; HMG20A (BioGRID) [PMID 24163370]; HNRNPD (IntAct/BioGRID) [PMID 30021884]; HROB (BioGRID) [PMID 24163370]; HSD17B12 (BioGRID) [PMID 24163370]; HSD17B4 (BioGRID) [PMID 24163370].
HECW2 interacts with HSPH1 (BioGRID) [PMID 24163370]; HUS1 (BioGRID) [PMID 24163370]; ILDR1 (BioGRID) [PMID 33961781]; INCENP (BioGRID) [PMID 24163370]; INTS4 (BioGRID) [PMID 24163370]; KAT2A (BioGRID) [PMID 24163370]; KAT6A (BioGRID) [PMID 24163370]; KAT8 (BioGRID) [PMID 24163370]; KCTD6 (BioGRID) [PMID 24163370]; KDM4D (BioGRID) [PMID 24163370]; KIAA0586 (BioGRID) [PMID 24163370]; KIN (BioGRID) [PMID 24163370]; KMT2A (BioGRID) [PMID 24163370]; KPNA1 (BioGRID) [PMID 24163370]; L3MBTL3 (BioGRID) [PMID 24163370]; LACRT (BioGRID) [PMID 24163370]; LAMB1 (BioGRID) [PMID 24163370]; LAMC1 (BioGRID) [PMID 24163370]; LARP4B (BioGRID) [PMID 24163370]; LDLRAD4 (IntAct/BioGRID) [PMID 26186194, 28514442, 33961781]; LGALS7 (BioGRID) [PMID 24163370]; LGALS7B (BioGRID) [PMID 24163370]; LITAF (IntAct/BioGRID) [PMID 28514442, 33961781]; LMNA (BioGRID) [PMID 29753763]; LMNB1 (BioGRID) [PMID 24163370, 29753763].
HECW2 interacts with LRP3 (BioGRID) [PMID 33961781]; LSM14A (BioGRID) [PMID 24163370]; LSM14B (BioGRID) [PMID 24163370]; LYNX1 (BioGRID) [PMID 24163370]; MACF1 (BioGRID) [PMID 24163370]; MAP1S (BioGRID) [PMID 24163370]; MAP2 (BioGRID) [PMID 24163370]; MAP7D1 (BioGRID) [PMID 24163370]; MARK1 (BioGRID) [PMID 24163370]; MAZ (BioGRID) [PMID 24163370]; MBIP (BioGRID) [PMID 24163370]; MECP2 (BioGRID) [PMID 24163370]; MED12 (BioGRID) [PMID 24163370]; MED14 (BioGRID) [PMID 24163370]; MED16 (BioGRID) [PMID 24163370]; MEIOB (BioGRID) [PMID 24163370]; METAP1 (BioGRID) [PMID 24163370]; MICALL1 (BioGRID) [PMID 24163370]; MIOS (BioGRID) [PMID 24163370]; MOB1A (BioGRID) [PMID 24163370]; MORC2 (BioGRID) [PMID 24163370]; MORC4 (BioGRID) [PMID 24163370]; MOS (BioGRID) [PMID 24163370]; MPG (BioGRID) [PMID 24163370]; MRM3 (BioGRID) [PMID 24163370].
HECW2 interacts with MRPS9 (BioGRID) [PMID 24163370]; MS4A10 (BioGRID) [PMID 33961781]; MTHFD1L (BioGRID) [PMID 24163370]; NAIP (BioGRID) [PMID 24163370]; NCKAP5 (BioGRID) [PMID 24163370]; NCOA5 (BioGRID) [PMID 24163370]; NELFA (BioGRID) [PMID 24163370]; NFX1 (BioGRID) [PMID 24163370]; NOSIP (BioGRID) [PMID 24163370]; NPLOC4 (BioGRID) [PMID 24163370]; NSMCE4A (BioGRID) [PMID 24163370]; NTHL1 (BioGRID) [PMID 24163370]; NTPCR (BioGRID) [PMID 24163370]; NUDCD1 (BioGRID) [PMID 24163370]; NUDT16L1 (BioGRID) [PMID 24163370]; OSBPL8 (BioGRID) [PMID 24163370]; PAFAH1B2 (BioGRID) [PMID 24163370]; PAK4 (BioGRID) [PMID 24163370]; PBRM1 (BioGRID) [PMID 24163370]; PC (BioGRID) [PMID 24163370]; PCNA (BioGRID) [PMID 29753763]; PEX11B (BioGRID) [PMID 24163370]; PHC2 (BioGRID) [PMID 24163370]; PHF3 (BioGRID) [PMID 24163370]; PHF6 (BioGRID) [PMID 24163370].
HECW2 interacts with PIP5K1A (BioGRID) [PMID 24163370]; PKN2 (BioGRID) [PMID 24163370]; PKN3 (BioGRID) [PMID 24163370]; PNP (BioGRID) [PMID 24163370]; POLR2B (BioGRID) [PMID 24163370]; POLRMT (BioGRID) [PMID 24163370]; POP1 (BioGRID) [PMID 24163370]; PPIB (BioGRID) [PMID 24163370]; PRDX2 (BioGRID) [PMID 24163370]; PRKG1 (BioGRID) [PMID 24163370]; PRMT5 (BioGRID) [PMID 24163370]; PRRG1 (BioGRID) [PMID 33961781]; PSMA7 (BioGRID) [PMID 24163370]; PSMB1 (BioGRID) [PMID 24163370]; PSMB3 (BioGRID) [PMID 24163370]; PSMB7 (BioGRID) [PMID 24163370]; PTPN14 (BioGRID) [PMID 27432908]; PWP2 (BioGRID) [PMID 24163370]; PXDN (BioGRID) [PMID 24163370]; RAD21 (BioGRID) [PMID 24163370]; RAD54B (BioGRID) [PMID 24163370]; RAD54L (BioGRID) [PMID 24163370]; RADIL (BioGRID) [PMID 24163370]; RAI1 (BioGRID) [PMID 24163370]; RBBP6 (BioGRID) [PMID 24163370].
HECW2 interacts with RBM15B (BioGRID) [PMID 24163370]; RBM28 (BioGRID) [PMID 24163370]; RBM42 (BioGRID) [PMID 24163370]; RCL1 (BioGRID) [PMID 24163370]; RING1 (BioGRID) [PMID 24163370]; RNASE4 (BioGRID) [PMID 24163370]; RNF123 (BioGRID) [PMID 29676528]; RNF2 (BioGRID) [PMID 24163370]; RNMT (BioGRID) [PMID 24163370]; RPL24 (BioGRID) [PMID 24163370]; RPS6KA4 (BioGRID) [PMID 24163370]; RRP9 (BioGRID) [PMID 24163370]; RSPH9 (BioGRID) [PMID 24163370]; RTL9 (BioGRID) [PMID 24163370]; S100A14 (BioGRID) [PMID 24163370]; SAMD1 (BioGRID) [PMID 24163370]; SCAPER (BioGRID) [PMID 24163370]; SCML2 (BioGRID) [PMID 24163370]; SEH1L (BioGRID) [PMID 24163370]; SENP3 (BioGRID) [PMID 24163370]; SERPINB12 (BioGRID) [PMID 24163370]; SF3A2 (BioGRID) [PMID 24163370]; SH3BP1 (BioGRID) [PMID 24163370]; SINHCAF (BioGRID) [PMID 24163370]; SIRT5 (BioGRID) [PMID 24163370].
HECW2 interacts with SLC25A17 (BioGRID) [PMID 24163370]; SLC25A6 (BioGRID) [PMID 24163370]; SLC35E1 (BioGRID) [PMID 24163370]; SLCO4C1 (BioGRID) [PMID 24163370]; SLURP2 (BioGRID) [PMID 24163370]; SMAD1 (BIND) [PMID 15231748]; SMAD5 (BioGRID) [PMID 24163370]; SMCHD1 (BioGRID) [PMID 24163370]; SNRPB2 (BioGRID) [PMID 24163370]; SNW1 (BioGRID) [PMID 24163370]; SP2 (BioGRID) [PMID 24163370]; SPAG5 (BioGRID) [PMID 24163370]; SPART (IntAct/BioGRID) [PMID 28514442, 33961781]; SPAST (BioGRID) [PMID 24163370]; SPECC1 (BioGRID) [PMID 24163370]; SPHK2 (BioGRID) [PMID 24163370]; SPINDOC (BioGRID) [PMID 24163370]; SRBD1 (BioGRID) [PMID 24163370]; SRCAP (BioGRID) [PMID 24163370]; SRPK1 (BioGRID) [PMID 24163370]; SRSF10 (BioGRID) [PMID 24163370]; SUPT20H (BioGRID) [PMID 24163370]; TAAR2 (BioGRID) [PMID 24163370]; TADA2B (BioGRID) [PMID 24163370]; TAF5L (BioGRID) [PMID 24163370].
HECW2 interacts with TECR (BioGRID) [PMID 24163370]; TFAP2A (BioGRID) [PMID 24163370]; TMED7 (BioGRID) [PMID 33961781]; TMEM171 (BioGRID) [PMID 33961781]; TMEM174 (BioGRID) [PMID 33961781]; TMEM51 (IntAct/BioGRID) [PMID 26186194, 28514442, 33961781]; TOMM34 (BioGRID) [PMID 24163370]; TP53 (BioGRID) [PMID 12890487]; TP73 (BioGRID/HPRD) [PMID 12890487]; TRIM25 (BioGRID) [PMID 24163370]; TRIM3 (BioGRID) [PMID 24163370]; TRMT2A (BioGRID) [PMID 24163370]; TSC2 (BioGRID) [PMID 24163370]; TUBG1 (BioGRID) [PMID 24163370]; TUBGCP2 (BioGRID) [PMID 24163370]; TUBGCP3 (BioGRID) [PMID 24163370]; UBE2D2 (BioGRID) [PMID 29643511]; UBE2D3 (BioGRID) [PMID 12890487]; UBE2L3 (BioGRID) [PMID 12890487, 26949039]; UPF3B (BioGRID) [PMID 24163370]; USP10 (BioGRID) [PMID 24163370]; USP21 (BioGRID) [PMID 24163370]; USP9X (BioGRID) [PMID 24163370]; VPS33B (BioGRID) [PMID 24163370]; WBP1 (IntAct/BioGRID) [PMID 26186194, 28514442, 33961781].
HECW2 interacts with WBP11 (BioGRID) [PMID 24163370]; WDR36 (BioGRID) [PMID 24163370]; WIZ (BioGRID) [PMID 24163370]; XIRP2 (BioGRID) [PMID 33961781]; XRN1 (BioGRID) [PMID 24163370]; YEATS4 (BioGRID) [PMID 24163370]; YTHDF3 (BioGRID) [PMID 24163370]; ZBTB9 (BioGRID) [PMID 24163370]; ZC3H14 (BioGRID) [PMID 24163370]; ZC3H3 (BioGRID) [PMID 24163370]; ZC3H7B (BioGRID) [PMID 24163370]; ZCCHC17 (BioGRID) [PMID 24163370]; ZFP64 (BioGRID) [PMID 24163370]; ZMAT4 (BioGRID) [PMID 24163370]; ZMYND8 (BioGRID) [PMID 24163370]; ZNF207 (BioGRID) [PMID 24163370]; ZNF579 (BioGRID) [PMID 24163370]; ZNF638 (BioGRID) [PMID 24163370]; ZP3 (BioGRID) [PMID 24163370]; ZRANB1 (BioGRID) [PMID 33853758]; ZRANB3 (BioGRID) [PMID 24163370]; ZSWIM6 (BioGRID) [PMID 24163370]; ZZZ3 (BioGRID) [PMID 24163370].